transcription regulatory region sequence-specific DNA binding (GO:0000976)
Drosophila melanogaster, FlyEnrichr library GO Molecular Function 2018

Set type: genes annotated to a Gene Ontology molecular function

Genes (139):
CG31441, CG12605, CG8319, CG17806, kipf, tup, nonA-l, Hey, brk, so, dmrt99B, CG17328, slbo, gt, MTA1-like, CG4496, Hers, eyg, CG17359, jumu, bs, indra, Pur-alpha, CG10543, Hr38,
rn, ac, stc, CG3847, zf30C, salr, E(spl)m7-HLH, retn, grau, abd-A, Clk, CG17803, CG4424, sug, hry, prd, CG10654, Nnk, CG31365, gsb, CG6791, disco, Scr, en, E(spl)m8-HLH,
idc, CG6813, Brf, CG2120, CG12391, B-H2, CG3281, ap, bin, Doc1, per, CG43347, exd, dl, CG4282, CG14667, hth, Mef2, CG9609, wor, sv, B-H1, opa, CG10147, Dfd,
CG15073, CG18476, zfh1, E(spl)mgamma-HLH, CG17612, ci, CG12942, sc, cyc, CG2202, CG30431, da, ems, ftz-f1, cic, E(spl)m3-HLH, Zaf1, Hr39, CG2889, Abd-B, mid, Eip75B, ewg, CG11247, CTCF,
CG7101, CG5245, Xbp1, Hr3, CHES-1-like, CG7786, CG4730, gsb-n, CG11398, Dif, apt, ct, br, TfAP-2, CG4318, Kdm3, Neu2, CG8478, CG4854, gcm, E(spl)mbeta-HLH, nonA, CG4707, Plzf, CG14655,
CG12219, Nf-YB, ase, CG3065, cwo, fkh, ey, p53, Pph13, lmd, zfh2, dmrt93B, Pdp1, Nf-YA
